# X-linked female-restricted neurodegenerative disorder with Parkinsonism and cognitive impairment

Organism: Xenopus tropicalis
Source: Alliance of Genome Resources disease annotations
Evidence codes: IEA electronic annotation

A Parkinsonism that occurs in females characterized by progressive parkinsonism movement abnormalities associated with variable cognitive impairment and/or psychiatric abnormalities that has material basis in heterozygous mutation in the SLC9A6 gene on chromosome Xq26.

Associated genes (1):
- slc9a6 (solute carrier family 9, subfamily A (NHE6, cation proton antiporter 6), member 6): implicated via orthology, IEA based on SLC9A6 (Hsa)

Identifier: DOID:0070827
Synonyms: NDPACX; neurodegenerative disorder, X-linked, female-restricted, with parkinsonism and cognitive impairment
Parent terms: is a X-linked dominant disease; is a Parkinsonism; is a neurodegenerative disease; is a cognitive disorder
